GO term: GTPase regulator activity
Species: Candida dubliniensis CD36
Database: Gene Ontology annotations
Description: Binds to and modulates the activity of a GTPase.
Identifier: GO:0030695
Parent terms: is a nucleoside-triphosphatase regulator activity
Child terms with annotated genes: guanyl-nucleotide exchange factor activity (7); GDP-dissociation inhibitor activity (5); GTPase activator activity (6)
Aspect: molecular function
Evidence codes: IEA electronic annotation

Genes annotated directly (3):
- CD36_28180 (ribosome dissociation factor): enables, IEA
- CD36_80160 (uncharacterized protein): enables, IEA
- ERF1 (translation termination factor eRF1): enables, IEA

Further genes annotated to more specific terms (18):
- BEM2 (Bem2p)
- CD36_01680 (uncharacterized protein)
- CD36_13000 (uncharacterized protein)
- CD36_21900 (uncharacterized protein)
- CD36_32810 (uncharacterized protein)
- CD36_34270 (uncharacterized protein)
- CD36_61600 (uncharacterized protein)
- CD36_80980 (uncharacterized protein)
- DCK1 (guanine nucleotide exchange factor DCK1)
- DCK2 (Dck2p)
- GDI1 (Gdi1p)
- LTE1 (mitotic regulator)
- MRS6 (GTPase-activating protein)
- NPR2 (nitrogen permease regulating protein)
- PFY1 (profilin)
- SEC12 (Sec12p)
- TSC2 (Tsc2p)
- YRB1 (Ran GTPase-binding protein)
